Regional enteritis
Homo sapiens, DisGeNET, curated associations

UMLS: C0678202
Class: Disease or Syndrome

Associated genes (44):
- NOD2 (nucleotide binding oligomerization domain containing 2): score 0.40; CTD; 8 papers
- CRP (C-reactive protein): score 0.30; CTD; 1 papers
- DNMT3A (DNA methyltransferase 3 alpha): score 0.30; CTD; 1 papers
- FN1 (fibronectin 1): score 0.30; CTD; 1 papers
- FPR2 (formyl peptide receptor 2): score 0.30; CTD; 1 papers
- FUT2 (fucosyltransferase 2 (H blood group)): score 0.30; CTD; 1 papers
- HLA-DRB1 (major histocompatibility complex, class II, DR beta 1): score 0.30; CTD; 1 papers
- IFNG (interferon gamma): score 0.30; CTD; 1 papers
- IGF1 (insulin like growth factor 1): score 0.30; CTD; 1 papers
- IL2RA (interleukin 2 receptor subunit alpha): score 0.30; CTD; 1 papers
- IL6 (interleukin 6): score 0.30; CTD; 2 papers
- IL10 (interleukin 10): score 0.30; CTD; 1 papers
- IL12B (interleukin 12B): score 0.30; CTD; 1 papers
- LEP (leptin): score 0.30; CTD; 1 papers
- SMAD3 (SMAD family member 3): score 0.30; CTD; 1 papers
- MST1 (macrophage stimulating 1): score 0.30; CTD; 1 papers
- MTHFR (methylenetetrahydrofolate reductase): score 0.30; CTD; 1 papers
- NCF4 (neutrophil cytosolic factor 4): score 0.30; CTD; 1 papers
- PPARA (peroxisome proliferator activated receptor alpha): score 0.30; CTD; 1 papers
- PPARG (peroxisome proliferator activated receptor gamma): score 0.30; CTD; 1 papers
- PTPN2 (protein tyrosine phosphatase non-receptor type 2): score 0.30; CTD; 1 papers
- CCL2 (C-C motif chemokine ligand 2): score 0.30; CTD; 1 papers
- SLC11A1 (solute carrier family 11 member 1): score 0.30; CTD; 1 papers
- TCF7 (transcription factor 7): score 0.30; CTD; 1 papers
- TLR4 (toll like receptor 4): score 0.30; CTD; 1 papers
- TNF (tumor necrosis factor): score 0.30; CTD; 2 papers
- TYK2 (tyrosine kinase 2): score 0.30; CTD; 1 papers
- VTN (vitronectin): score 0.30; CTD; 1 papers
- PHOX2B (paired like homeobox 2B): score 0.30; CTD; 1 papers
- ADIPOQ (adiponectin, C1Q and collagen domain containing): score 0.30; CTD; 1 papers
- NR1H4 (nuclear receptor subfamily 1 group H member 4): score 0.30; CTD; 1 papers
- TLR9 (toll like receptor 9): score 0.30; CTD; 2 papers
- ATG16L1 (autophagy related 16 like 1): score 0.30; CTD; 2 papers
- BACH2 (BACH transcriptional regulator 2): score 0.30; CTD; 1 papers
- ERAP2 (endoplasmic reticulum aminopeptidase 2): score 0.30; CTD; 1 papers
- NLRP3 (NLR family pyrin domain containing 3): score 0.30; CTD; 1 papers
- TAGAP (T cell activation RhoGTPase activating protein): score 0.30; CTD; 1 papers
- IL23R (interleukin 23 receptor): score 0.30; CTD; 2 papers
- GPBAR1 (G protein-coupled bile acid receptor 1): score 0.30; CTD; 1 papers
- NKX2-3 (NK2 homeobox 3): score 0.30; CTD; 3 papers
- DENND1B (DENN domain containing 1B): score 0.30; CTD; 1 papers
- CCNY (cyclin Y): score 0.30; CTD; 1 papers
- CIBAR2 (CBY1 interacting BAR domain containing 2): score 0.30; CTD; 1 papers
- IRGM (immunity related GTPase M): score 0.30; CTD; 4 papers
